hexokinase activity
Rattus norvegicus, Gene Ontology annotations

Catalysis of the reaction: ATP + D-hexose = ADP + D-hexose 6-phosphate.

Identifier: GO:0004396
Parent terms: is a phosphotransferase activity, alcohol group as acceptor; is a carbohydrate kinase activity
Child terms with annotated genes: glucokinase activity (5); fructokinase activity (5); mannokinase activity (3)
Aspect: molecular function
Evidence codes: EXP inferred from experiment; IDA direct assay; IEA electronic annotation; ISO sequence orthology

Genes annotated directly (5):
- Gck (glucokinase): enables, EXP PMID:12513690; EXP PMID:6477520; IEA; ISO
- Hk1 (hexokinase 1): enables, EXP PMID:13211595; IDA PMID:15138155; IDA PMID:15562563; IDA PMID:2457393; 5 more
- Hk2 (hexokinase 2): enables, IDA PMID:15138155; IDA PMID:3900069; EXP PMID:5871820; IDA PMID:6603359; 4 more
- Hk3 (hexokinase 3): enables, IDA PMID:15138155; EXP PMID:5871820; IEA; ISO
- Hkdc1 (hexokinase domain containing 1): enables, IEA; ISO
